Set: Mouse 176 L2/3 IT CTX
Species: Mus musculus
Database: Enrichr library Allen Brain Atlas 10x scRNA 2021
Set type: marker genes of a cell type
Resource: https://portal.brain-map.org/

Up-regulated or higher (29):
4933406I18Rik BC030499 Ccbe1 Crtc1 Ctdspl Cyld Dpf1 Dusp12 Dusp18 GM26699 Itga8 Elk1 Kctd1 Limd2 Map7 Mapk3 Matn2 Mettl23 Mok Pced1b Pitpnm2 Prkd1 Rfx3 Rilpl1 Rnf169
Rps6ka2 Smg6 Syn3 Zfp950

Down-regulated or lower (6):
Elavl2, Peg3, Hcn1, Astn2, Dlc1, Slc24a3
